Organism: Homo sapiens
Source: miEAA, miRBase Seed family mature

microRNAs (1):
hsa-miR-1246

microRNA set: AUGGAUU
